Organism: Homo sapiens
Source: MSigDB 2026.2.Hs, Reactome pathways

Members (44):
- AGRN (agrin)
- AP2A1 (adaptor related protein complex 2 subunit alpha 1)
- AP2A2 (adaptor related protein complex 2 subunit alpha 2)
- AP2B1 (adaptor related protein complex 2 subunit beta 1)
- AP2M1 (adaptor related protein complex 2 subunit mu 1)
- AP2S1 (adaptor related protein complex 2 subunit sigma 1)
- ATG7 (autophagy related 7)
- AXL (AXL receptor tyrosine kinase)
- CD14 (CD14 molecule)
- CD209 (CD209 molecule)
- CD300A (CD300a molecule)
- CD33 (CD33 molecule)
- CLDN1 (claudin 1)
- EMC4 (ER membrane protein complex subunit 4)
- FURIN (furin, paired basic amino acid cleaving enzyme)
- GAS6 (growth arrest specific 6)
- GPC1 (glypican 1)
- GPC2 (glypican 2)
- GPC3 (glypican 3)
- GPC4 (glypican 4)
- GPC5 (glypican 5)
- GPC6 (glypican 6)
- HAVCR1 (hepatitis A virus cellular receptor 1)
- HSPA5 (heat shock protein family A (Hsp70) member 5)
- HSPG2 (heparan sulfate proteoglycan 2)
- LY6E (lymphocyte antigen 6 family member E)
- MAPRE3 (microtubule associated protein RP/EB family member 3)
- MERTK (MER proto-oncogene, tyrosine kinase)
- MRC1 (mannose receptor C-type 1)
- PIK3R1 (phosphoinositide-3-kinase regulatory subunit 1)
- PROS1 (protein S)
- RNASEK (ribonuclease K)
- RPSA (ribosomal protein SA)
- SDC1 (syndecan 1)
- SDC2 (syndecan 2)
- SDC3 (syndecan 3)
- SDC4 (syndecan 4)
- TIMD4 (T cell immunoglobulin and mucin domain containing 4)
- TYRO3 (TYRO3 protein tyrosine kinase)
- UBA1 (ubiquitin like modifier activating enzyme 1)
- UBA3 (ubiquitin like modifier activating enzyme 3)
- UBA5 (ubiquitin like modifier activating enzyme 5)
- UBA6 (ubiquitin like modifier activating enzyme 6)
- UBA7 (ubiquitin like modifier activating enzyme 7)

Set: REACTOME_DENGUE_VIRUS_ATTACHMENT_AND_ENTRY
Dengue Virus Attachment and Entry
Exact source: R-HSA-9918485
